ZBED4 (zinc finger BED-type containing 4)
Homo sapiens, ChEA3 tissue library, urinary

Content: genes co-expressed with the factor in samples of this tissue

Co-expressed genes (300):
GTF3C4, ADNP2, HASPIN, TWNK, URB2, ZBTB39, SMIM13, ZNF317, GEMIN4, ZNF473, FOXO3B, ISL2, RP11-424C20.2, TLX3, KLHL11, TCAF1P1, SOCS7, MNX1, PHF13, RBM12, ZNF749, ZNF282, CRKL, SBF1, NLE1,
SMG8, HIC2, TAF5L, DAXX, SENP3-EIF4A1, HRK, E2F1, YY1, LMTK2, ZNF646, JADE3, CDK5R1, AFG2B, EDC3, BCOR, NPTX1, XRCC3, NOP56, PRPF8, CTB-88F18.2, KDM5C, MIEF1, SPEN, DNAAF5, RGMB,
BEND4, JPH1, AC093698.1, MAPK8IP2, TTI1, DHX34, DGKZP1, PRRC2A, DIDO1, RBM15B, PRRT4, ZNF142, ZC3H4, RP11-438J1.1, INSM1, GCN1, RP11-144L1.8, RPL4P5, CTD-2375G15.1, IGF2BP1, DHX37, TRAF3, TMEFF1, JPH3, ZFP64,
TRRAP, SLC35F1, ZIC2, PPRC1, RPL6P27, LINC02693, ZNF536, NUP50, HCFC1, ESPL1, LRFN1, SMIM45, ZNF318, SLC7A1, VARS1, KCTD15, POLD1, KIF26A, ZNF687, RAB39A, CAD, NOC2L, PCDHA14, EPHA8, ZXDA,
GTSE1, LLGL1, FEM1B, TAF5, RNF169, KMT2B, UBE2O, POLR1B, CERS1, SETP14, E2F2, RP11-578F21.10, CCNJ, BEND3, FMR1, SIX4, MED26, RIMS4, CTD-3138B18.4, KRTAP19-1, RP11-293B20.2, HSP90AA2P, RGS9BP, INCENP, GGN,
NKX2-4, FASN, GTPBP3, PLAGL2, FOXB1, ATP1A3, MSH6, FAM168B, ENTR1, CHERP, RPL3P8, ORC1, CAMSAP1, AEN, RBM12B, LRRC47, SLC2A3P1, FZD9, FNDC8, LRP3, CBX2, NKRF, FOXE3, SUV39H1, DHX30,
USP22, HMX1, LSM11, AARS2, GBX2, EEF1A1P9, MAP1S, TIMELESS, SP9, LHFPL4, UCK2, RPL9P18, PHB1P11, FSCN1P1, FBXO28, EIF4A1P1, CDCA5, FOXK1, ZNF574, ATP5MF-PTCD1, DCLRE1B, POLG, TSR1, KRT8P7, BYSL,
LIN28B, RPS4XP8, LMNB2, PKDREJ, HEATR6, DCP2, MYBBP1A, NUP188, PFAS, KPNB1, TICRR, DCLRE1A, ZNF74, FANCE, SEC16A, EEF1A1P8, TRIM28, GATAD2A, ARHGAP19, MCM7, PLK1, ZBTB12, CCSAP, MDC1, KRT18P38,
UHRF1, CEP72, CDCA2, POLR3D, CHML, RP5-1107A17.2, LARP1, TMEM201, ZNF324, GDF1, TCF3, CDCA4, USP1, ETF1P1, TTLL12, HROB, OCRL, ERCC6L, RLIM, MASTL, FCGR2A, RP11-69M1.3, ZNF507, RASL10B, FIGNL1,
ZNF614, KBTBD6, RPS2P4, EIF4G1, AC002069.5, ZBTB33, TCOF1, DHX8, NPM1P14, ZNF786, NDC1, TMEM74, MBD3, RPSAP4, EXTL3, MCM2, AC003006.7, PIP5K1A, CTC-559E9.12, PRR7, TP73, TRMT5, DPF1, XPO5, ZNF239,
DUS3L, PREP, ASB7, GAPDHP2, ZSCAN29, IRAK1, CDT1, SCAF1, CCNF, KIF1A, KIF4A, STK35, EEF1GP5, WIZP1, E2F7, AB019441.29, KIF4B, KCTD20, NCAPD2, IL17D, RPSAP46, SRGAP2D, AJM1, RPSAP2, TUBBP1,
AC003002.4, NTN3, DHX33, RP11-627K11.1, POMK, RCC2, TBL3, EXO1, NBPF17P, EN2, EFTUD2, CTD-2571E19.3, RBAK, SLC30A10, TUBB8P4, DDIAS, MCMBP, SOCS4, WIZ, SUV39H2, HMGXB4, NOP2, RP11-125H8.1, KRT18P17, NOLC1
